Gene list: lyn
Species: Homo sapiens
Database: Harmonizome dataset GeneRIF Biological Term Annotations
Description: LYN proto-oncogene, Src family tyrosine kinase. This gene encodes a tyrosine protein kinase, which maybe involved in the regulation of mast cell degranulation, and erythroid differentiation. Alternatively spliced transcript variants encoding different isoforms have been found for this gene. [provided by RefSeq, Jul 2011] (NCBI Entrez Gene Database, 4067)
Set type: biological term
Association: gene-biological term associations from literature-supported statements describing functions of genes
Measurement: association by literature curation

Genes (85):
TLR9, LYN, CBL, ICAM1, FGR, NTRK3, BRAF, TIMP1, FCER1A, CSK, KITLG, SYK, ABL1, GATA1, INPP5D, PTPRC, MTOR, CD44, JAK2, F3, RAPGEF1, SPHK1, SRC, TERF2IP, EGFR,
CRKL, CXCL12, ITGB3, HCK, ACSL3, PLCG2, GAB2, HBEGF, C3, AKT1, YES1, KRAS, SELPLG, JAK3, MCM3AP, PTPN1, PAG1, ATM, CXCR4, PTPN6, TP53, PEAK1, IL2RB, MS4A2, ITGA2B,
MAPK1, HCLS1, IL10, ITGB2, KIT, GP6, PTPA, GP1BA, CD24, ITGAL, FYN, HGF, MCM7, SET, PRKCD, SELP, CD36, MIR30A, TLR3, CASP8, TNFSF12, FGFR2, DOK3, CAMP, BLNK,
GRB2, CXCL8, RMDN3, PSTPIP2, SH2D1A, FLT3, IL3, THPO, BTK, CD19
